Organism: Caenorhabditis elegans
Source: WormEnrichr library GO Molecular Function AutoRIF
Set type: genes linked to the term through PubMed papers that mention both

Genes (17):
atl-1 ceh-32 chk-1 cku-70 daf-16 daf-2 fem-3 gmn-1 him-18 him-6 let-60 lin-14 lin-28 mog-1 rcq-5 somi-1 wrn-1

Gene list: 3'-5' DNA helicase activity (GO:0043138)
